MED9 (Homo sapiens): relations recorded in curated interaction databases

MED9 interacts with ACAD11 (BioGRID) [PMID 24981860]; APOA2 (BioGRID) [PMID 24981860]; APP (BioGRID) [PMID 21832049]; BAG2 (IntAct) [PMID 15175163]; BRD4 (BioGRID) [PMID 30554943]; CARM1 (IntAct/BioGRID) [PMID 28514442]; CBX4 (HPRD) [PMID 14638676]; CCNC (IntAct/BioGRID/HPRD) [PMID 15175163, 24981860, 28514442, 33961781, 35271311]; CCNH (IntAct) [PMID 33707221]; CCT3 (IntAct) [PMID 15175163]; CCT4 (IntAct) [PMID 15175163]; CD59 (BioGRID) [PMID 27684187]; CDK11B (HPRD) [PMID 15175163]; CDK19 (IntAct/BioGRID) [PMID 15175163, 22939629, 23602568, 24981860, 26186194, 28514442 and 3 more]; CDK7 (IntAct) [PMID 33707221]; CDK8 (IntAct/BioGRID/HPRD) [PMID 14638676, 15175163, 20098423, 23602568, 24981860, 26186194 and 6 more]; CTDP1 (BioGRID) [PMID 35271311]; CTNNB1 (BioGRID) [PMID 27684187]; DCD (IntAct) [PMID 15175163]; DDX52 (IntAct) [PMID 15175163]; DICER1 (IntAct) [PMID 15175163]; EEF1A1 (IntAct) [PMID 15175163]; EIF4A1 (IntAct) [PMID 15175163]; ERCC2 (IntAct) [PMID 33707221]; ERCC3 (IntAct) [PMID 33707221].
MED9 interacts with ESR1 (BioGRID) [PMID 26487511]; FBXW7 (BioGRID) [PMID 23322298]; GCN1 (IntAct) [PMID 15175163]; GNAI2 (BioGRID) [PMID 27684187]; GNB1 (BioGRID) [PMID 27684187]; GPN3 (IntAct/BioGRID) [PMID 15175163, 35271311]; GTF2A1 (IntAct) [PMID 33707221]; GTF2A2 (IntAct) [PMID 33707221]; GTF2B (IntAct/BioGRID) [PMID 33707221, 35271311]; GTF2E1 (IntAct) [PMID 33707221]; GTF2E2 (IntAct) [PMID 33707221]; GTF2F1 (IntAct) [PMID 33707221]; GTF2F2 (IntAct) [PMID 33707221]; GTF2H1 (IntAct) [PMID 33707221]; GTF2H2 (IntAct) [PMID 33707221]; GTF2H3 (IntAct) [PMID 33707221]; GTF2H4 (IntAct) [PMID 33707221]; GTF2H5 (IntAct) [PMID 33707221]; H2BC21 (BioGRID) [PMID 35271311]; H4C1 (BioGRID) [PMID 30804502]; H4C11 (BioGRID) [PMID 30804502]; H4C12 (BioGRID) [PMID 30804502]; H4C13 (BioGRID) [PMID 30804502]; H4C14 (BioGRID) [PMID 30804502]; H4C15 (BioGRID) [PMID 30804502].
MED9 interacts with H4C16 (BioGRID) [PMID 30804502]; H4C2 (BioGRID) [PMID 30804502]; H4C3 (BioGRID) [PMID 30804502]; H4C4 (BioGRID) [PMID 30804502]; H4C5 (BioGRID) [PMID 30804502]; H4C6 (BioGRID) [PMID 30804502]; H4C8 (BioGRID) [PMID 30804502]; H4C9 (BioGRID) [PMID 30804502]; HDAC6 (IntAct) [PMID 15175163]; HSPA1L (IntAct) [PMID 15175163]; HSPA8 (BioGRID) [PMID 27684187]; HSPA9 (IntAct/BioGRID) [PMID 15175163, 27684187]; HSPD1 (IntAct) [PMID 15175163]; IMPDH2 (BioGRID) [PMID 27684187]; JMJD6 (BioGRID) [PMID 35271311]; KPNA2 (IntAct) [PMID 15175163]; KPNA3 (BioGRID) [PMID 35271311]; LYN (BioGRID) [PMID 27684187]; MED1 (IntAct/BioGRID/HPRD) [PMID 14638676, 15175163, 20098423, 24882805, 24981860, 27684187 and 3 more]; MED10 (IntAct/BioGRID) [PMID 14638676, 15175163, 24882805, 24981860, 27684187, 33707221 and 2 more]; MED11 (IntAct/BioGRID/HPRD) [PMID 14638676, 15175163, 24882805, 24981860, 33707221, 35271311]; MED12 (IntAct/BioGRID/HPRD) [PMID 14638676, 15175163, 24981860, 26496610, 27684187, 35271311]; MED12L (BioGRID) [PMID 24981860, 35271311]; MED13 (IntAct/BioGRID/HPRD) [PMID 14638676, 15175163, 24981860, 27684187, 29568061, 35271311]; MED13L (IntAct/BioGRID) [PMID 14638676, 15175163, 24981860, 27684187, 35271311].
MED9 interacts with MED14 (IntAct/BioGRID/HPRD) [PMID 14638676, 15175163, 24882805, 24981860, 27684187, 33707221 and 1 more]; MED15 (IntAct/BioGRID/HPRD) [PMID 15175163, 24882805, 24981860, 27684187, 33707221, 35271311]; MED16 (IntAct/BioGRID/HPRD) [PMID 14638676, 15175163, 22939629, 24882805, 24981860, 33707221 and 1 more]; MED17 (IntAct/BioGRID/HPRD) [PMID 14638676, 15175163, 24882805, 24981860, 27684187, 33707221 and 2 more]; MED18 (IntAct/BioGRID/HPRD) [PMID 14638676, 15175163, 24882805, 24981860, 27684187, 28514442 and 3 more]; MED19 (IntAct/BioGRID/HPRD) [PMID 14638676, 15175163, 21729782, 24882805, 24981860, 26186194 and 4 more]; MED20 (IntAct/BioGRID/HPRD) [PMID 14638676, 15175163, 24882805, 24981860, 27684187, 33707221 and 2 more]; MED21 (IntAct/BioGRID/HPRD) [PMID 14638676, 15175163, 24882805, 24981860, 27684187, 28514442 and 3 more]; MED22 (IntAct/BioGRID/HPRD) [PMID 14638676, 15175163, 24882805, 24981860, 27684187, 33707221 and 2 more]; MED23 (IntAct/BioGRID/HPRD) [PMID 14638676, 15175163, 24882805, 25281560, 33707221, 35271311]; MED24 (IntAct/BioGRID/HPRD) [PMID 14638676, 15175163, 24882805, 24981860, 33707221, 33961781 and 1 more]; MED25 (IntAct/BioGRID/HPRD) [PMID 14638676, 15175163, 24882805, 33707221, 35271311]; MED26 (IntAct/BioGRID/HPRD) [PMID 14638676, 15175163, 21729782, 24882805, 24981860, 27684187 and 1 more]; MED27 (IntAct/BioGRID/HPRD) [PMID 14638676, 15175163, 24882805, 24981860, 33707221, 35271311]; MED28 (IntAct/BioGRID/HPRD) [PMID 14638676, 15175163, 20133760, 24882805, 24981860, 33707221 and 2 more]; MED29 (IntAct/BioGRID/HPRD) [PMID 14638676, 15175163, 24882805, 24981860, 33707221, 33961781 and 1 more]; MED30 (IntAct/BioGRID/HPRD) [PMID 14638676, 15175163, 24882805, 24981860, 33707221, 35271311]; MED31 (IntAct/BioGRID/HPRD) [PMID 14638676, 15175163, 24882805, 24981860, 33707221, 35271311]; MED4 (IntAct/BioGRID/HPRD) [PMID 14638676, 15175163, 22939629, 24882805, 24981860, 25281560 and 4 more]; MED6 (IntAct/BioGRID/HPRD) [PMID 14638676, 15175163, 24882805, 24981860, 27684187, 33707221 and 1 more]; MED7 (IntAct/BioGRID/HPRD) [PMID 14638676, 15175163, 24882805, 24981860, 26186194, 28514442 and 3 more]; MED8 (IntAct/BioGRID/HPRD) [PMID 14638676, 15175163, 24882805, 24981860, 27684187, 33707221 and 1 more]; MNAT1 (IntAct) [PMID 33707221]; MSH6 (IntAct) [PMID 15175163]; MYH10 (BioGRID) [PMID 27684187].
MED9 interacts with MYZAP (BioGRID) [PMID 24981860]; NONO (IntAct) [PMID 15175163]; NOP58 (IntAct) [PMID 15175163]; NPM1 (IntAct) [PMID 15175163]; NRGN (IntAct/BioGRID) [PMID 28514442]; NUMA1 (IntAct) [PMID 15175163]; P4HA1 (BioGRID) [PMID 35271311]; P4HB (BioGRID) [PMID 35271311]; PLEKHA6 (BioGRID) [PMID 27684187]; POLR2A (IntAct/BioGRID) [PMID 15175163, 24981860, 27684187, 33707221, 35271311]; POLR2B (IntAct/BioGRID) [PMID 15175163, 24981860, 27684187, 33707221, 35271311]; POLR2C (IntAct/BioGRID) [PMID 15175163, 24981860, 33707221, 35271311]; POLR2D (IntAct/BioGRID) [PMID 15175163, 33707221, 35271311]; POLR2E (IntAct/BioGRID) [PMID 15175163, 24981860, 27684187, 33707221, 35271311]; POLR2F (IntAct/BioGRID) [PMID 15175163, 33707221]; POLR2G (IntAct/BioGRID) [PMID 15175163, 24981860, 33707221, 35271311]; POLR2H (IntAct/BioGRID) [PMID 24981860, 27684187, 33707221]; POLR2I (IntAct/BioGRID) [PMID 24981860, 33707221]; POLR2J (IntAct/BioGRID) [PMID 15175163, 24981860, 33707221]; POLR2K (IntAct/BioGRID) [PMID 33707221, 35271311]; POLR2L (IntAct) [PMID 33707221]; POLR2M (BioGRID) [PMID 24981860]; PTBP1 (BioGRID) [PMID 27684187]; RBM39 (BioGRID) [PMID 27684187]; REPS1 (BioGRID) [PMID 35271311].
MED9 interacts with RPAP2 (BioGRID) [PMID 24981860, 27684187]; RPL8 (BioGRID) [PMID 27684187]; RPS27A (BioGRID) [PMID 27684187]; RPS3A (BioGRID) [PMID 27684187]; RUVBL1 (BioGRID) [PMID 27684187]; SMAD1 (BioGRID) [PMID 27703004]; SMAD2 (BioGRID) [PMID 27703004]; SMN1 (IntAct) [PMID 15175163]; SMN2 (IntAct) [PMID 15175163]; SNRPD1 (IntAct) [PMID 15175163]; SPAG9 (IntAct/BioGRID) [PMID 28514442]; STN1 (BioGRID) [PMID 20133760]; STX8 (BioGRID) [PMID 33961781]; TACC2 (HPRD) [PMID 15175163]; TADA2B (BioGRID) [PMID 35271311]; TAF9B (BioGRID) [PMID 35271311]; TBP (IntAct) [PMID 33707221]; TCL1B (IntAct/BioGRID) [PMID 28514442]; TMLHE (IntAct) [PMID 15175163]; TMOD3 (BioGRID) [PMID 27684187]; TMPO (IntAct) [PMID 15175163]; TP53BP1 (IntAct/BioGRID) [PMID 29656893]; U2SURP (IntAct) [PMID 15175163]; UBB (IntAct) [PMID 15175163]; URI1 (BioGRID) [PMID 35271311].
MED9 interacts with USP47 (HPRD) [PMID 14638676]; ZC3H13 (BioGRID) [PMID 20133760]; ZNF384 (BioGRID) [PMID 35271311].
MED9 is in a complex with CCNC (CORUM) [PMID 15175163]; CDK19 (CORUM) [PMID 15175163]; CDK8 (CORUM) [PMID 15175163]; MED1 (IntAct/CORUM) [PMID 14681455, 15175163, 35725906]; MED10 (IntAct/CORUM) [PMID 14681455, 15175163, 35725906]; MED11 (IntAct/CORUM) [PMID 14681455, 15175163, 35725906]; MED12 (CORUM) [PMID 15175163]; MED13 (CORUM) [PMID 15175163]; MED13L (CORUM) [PMID 15175163]; MED14 (IntAct/CORUM) [PMID 14681455, 15175163, 35725906]; MED15 (IntAct/CORUM) [PMID 14681455, 15175163, 35725906]; MED16 (IntAct/CORUM) [PMID 14681455, 15175163, 35725906]; MED17 (IntAct/CORUM) [PMID 14681455, 15175163, 35725906]; MED18 (IntAct/CORUM) [PMID 14681455, 15175163, 35725906]; MED19 (IntAct/CORUM) [PMID 14681455, 15175163, 35725906]; MED20 (IntAct/CORUM) [PMID 14681455, 15175163, 35725906]; MED21 (IntAct/CORUM) [PMID 14681455, 15175163, 35725906]; MED22 (IntAct/CORUM) [PMID 14681455, 15175163, 35725906]; MED23 (IntAct/CORUM) [PMID 14681455, 15175163, 35725906]; MED24 (IntAct/CORUM) [PMID 14681455, 15175163, 35725906]; MED25 (IntAct/CORUM) [PMID 14681455, 15175163, 35725906]; MED26 (IntAct/CORUM) [PMID 14681455, 15175163, 35725906]; MED27 (IntAct/CORUM) [PMID 14681455, 15175163, 35725906]; MED28 (IntAct/CORUM) [PMID 14681455, 15175163, 35725906]; MED29 (IntAct/CORUM) [PMID 14681455, 15175163, 35725906].
MED9 is in a complex with MED30 (IntAct/CORUM) [PMID 14681455, 15175163, 35725906]; MED31 (IntAct/CORUM) [PMID 14681455, 15175163, 35725906]; MED4 (IntAct/CORUM) [PMID 14681455, 15175163, 35725906]; MED6 (IntAct/CORUM) [PMID 14681455, 15175163, 35725906]; MED7 (IntAct/CORUM) [PMID 14681455, 15175163, 35725906]; MED8 (IntAct/CORUM) [PMID 14681455, 15175163, 35725906].